trypanosomiasis
Mus musculus, Rat Genome Database disease ontology annotations

A parasitic protozoa infectious disease that involves infection caused by parasitic protozoan of the genus Trypanosoma in animals and humans.

Identifier: DOID:10113
Synonyms: Trypanosomiases
Parent terms: is a parasitic protozoa infectious disease; is a Euglenozoa Infections
Child terms with annotated genes: sleeping sickness (5); Chagas disease (19)
Evidence codes: IEP expression pattern; IMP mutant phenotype; ISO sequence orthology

Genes annotated directly (9):
- A2m (alpha-2-macroglobulin): ISO PMID:17722867
- Ada (adenosine deaminase): ISO PMID:20809996
- Bche (butyrylcholinesterase): ISO PMID:20138875
- Cd1d1 (CD1d1 antigen): exacerbates, IMP PMID:15731095
- Cxcl15 (C-X-C motif chemokine ligand 15): disease progression, ISO PMID:25375156
- Hp (haptoglobin): IEP PMID:19567273
- Il4 (interleukin 4): treatment, ISO PMID:24731531
- Prf1 (perforin 1 (pore forming protein)): IMP PMID:19651871
- Tlr9 (toll-like receptor 9): IEP PMID:18565585

Further genes annotated to more specific terms (22):
Ccl2, Ccl3, Ccl5, Chrm2, F2, Fos, H2-Eb1, Hcrt, Hspa4, Ifng, Il10, Il23a, Mbl2, Nos2, Pcna, Pik3cg, Pmch, Prg2, Ptgs2, Soat1, Tslp, Vim
